PMC6480472 F1
Homo sapiens, Enrichr library PFOCR Pathways 2023

Study: PMC6480472
Set type: genes read from a pathway figure of a published paper
Resource: https://pfocr.wikipathways.org/

Genes (14):
CD80, CKS1B, CTLA4, EGFR, FAS, GRB2, HDGF, LDHA, MTOR, PTEN, ROS1, STAT3, ZEB1, ZEB2
